Gene set: activation of protein kinase a activity
Species: Homo sapiens
Database: Harmonizome dataset GO Biological Process Annotations 2015
Description: Any process that initiates the activity of the inactive enzyme protein kinase A. (Gene Ontology, GO_0034199)
Link: http://amigo.geneontology.org/amigo/term/GO:0034199
Set type: biological process

Genes (17):
PRKACB, PRKACA, PRKAR2B, PRKACG, ADCY7, PRKAR1B, PRKAR1A, ADCY4, ADCY3, UCN, PRKAR2A, ADCY1, ADCY6, ADCY2, ADCY8, ADCY9, ADCY5
